Relations of Homo sapiens RNF148 in curated interaction databases, through Pathway Commons

RNF148 interacts with ATP6V0A2 (BioGRID) [PMID 32614325]; HERC5 (BioGRID) [PMID 35671810]; HMGCR (BioGRID) [PMID 32614325]; RNF103 (BioGRID) [PMID 32614325]; SLC25A13 (BioGRID) [PMID 32614325].